Organism: Danio rerio
Source: FishEnrichr library GO Biological Process GeneRIF Predicted zscore
Set type: genes predicted for the term from their co-expression with genes already linked to it

Genes (113):
pcdh18b foxa2 serpinh1b jam3b fezf2 gbx2 olig4 otx2b foxc1a cdk1 col4a5 otpa pmm2 ybx1 fus plod1a hmx1 glrx3 sp9 ccndx neurog1 ewsr1a crabp2a sox11a ripply1
myf5 dcaf7 cdkn1ca sec31a cdon arf1 alcamb zbtb16a otpb msgn1 col2a1b e2f7 sulf1 her8a lamb1a pitx3 dbx1b gpc4 mdka igf2bp1 yap1 cemip2 her12 cyp26c1 fgf8a
dlx3b dla dpy30 wls nr2f1a tbx2a tfap2a cdx4 her2 ackr3b eif1axb alcama cdh2 dld smo six3b naca notch3 tox rax isl2a arxa boc col4a6 fzd7a
meis3 nkx2.7 rpl36 hoxb1a selenoh rps19 sox2 pax6a epha4a smtlb dlx5a rpl22 cct2 zeb1b selenon efnb2b ascl1a wnt5b hoxd4a ephb4b ajuba nkx6-2 rpl22l1 nkx2.4b ascl1b
nog1 smad1 gli2a tmsb4x meox1 gar1 col18a1a frem1b pax6b gli2b inppl1a greb1 lmx1ba

Gene set: adenohypophysis morphogenesis (GO:0048855)
